Organism: Homo sapiens
Source: Harmonizome dataset HMDB Metabolites of Enzymes
Set type: metabolite
Association: protein-metabolite associations by manual literature curation
Measurement: association by literature curation

Genes (108):
PNLIP ARAF VAV3 PLCB1 PGS1 PRKCA DGKH DGKA PNLIPRP2 CDC42BPG MOGAT1 CDC42BPB TRPC3 PLCH1 DAGLA TRPC6 TRPC7 CEL PNLIPRP1 RAPGEF2 RAF1 ARHGEF2 PRKCI UNC13B PRKCZ
PRKD3 PNLIPRP3 DGKE DGAT2L6 UNC13A PRKCD DGKK SGMS2 ARHGAP45 RASGRP1 ROCK2 RASGRP2 PRKD1 ROCK1 DAGLB STAC3 BRAF UNC13C VAV2 PITPNM1 ARHGAP29 PRKCQ PCYT1A DEF8 SGMS1
AWAT1 PLCB3 DGKG TNS2 PRKCB PLCB4 CDC42BPA PNPLA3 GMIP PLPP3 CDIPT LPL PNPLA4 DGAT1 LIPC DGKI LIPG ARHGEF28 PLCG1 RASGRP4 PLCG2 LIPF PLCB2 CHPT1 RASSF1
PRKCG PNPLA2 PLCD3 CDS2 AWAT2 KSR2 DGKD KSR1 DGAT2 PLEKHM1 PRKD2 PLCD4 MOGAT3 SLC27A1 LIPE PRKCE PLCH2 DGKQ PRKCH DGKB MOGAT2 CIT PLPP2 GAL3ST1 AGK
PLCZ1 PLEKHM3 PLCE1 MYO9B AKAP13 PLPP1 CDS1 PLCD1

Gene set: DG(16:0/0:0/18:3n3)
Link: http://www.hmdb.ca/metabolites/HMDB56030
